Organism: Homo sapiens
Source: Enrichr library BioPlex 2017
Set type: proteins that physically interact with the named protein or belong to its complex
Resource: http://bioplex.hms.harvard.edu/

Genes (16):
EXOC1, NTAQ1, PPP1CC, ZWINT, NSL1, MLF1, CCDC68, BUB1, SPC24, CENPC, PMF1, IFT81, SYNC, SPC25, DSN1, FAM170A

Gene set: NDC80
